Gene list: erythrocyte development
Species: Homo sapiens
Database: Harmonizome dataset GO Biological Process Annotations 2025
Description: The process whose specific outcome is the progression of an erythrocyte over time, from its formation to the mature structure. (Gene Ontology, GO_0048821)
Link: http://amigo.geneontology.org/amigo/term/GO:0048821
Set type: biological process
Association: gene-biological process associations from curated gene annotations
Measurement: association by literature curation

Genes (13):
ABCB10, ALAS1, ALAS2, DMTN, GATA1, HEATR3, LYAR, MBD4, NCKAP1L, NEMP1, SH2B3, UBL4A, ZBTB7A
